Gene set: glyoxysome
Species: Homo sapiens
Database: Harmonizome dataset COMPARTMENTS Text-mining Protein Localization Evidence Scores
Description: A specialized form of peroxisome that contains the enzymes of the glyoxylate pathway. The glyoxysome is found in some plant cells, notably the cells of germinating seeds. (Gene Ontology, GO_0009514)
Set type: cellular component
Association: protein-cellular component associations from automated text-mining of biomedical literature
Measurement: association by text-mining

Genes (59):
- HAO1 (hydroxyacid oxidase 1)
- HAO2 (hydroxyacid oxidase 2)
- MDH1 (malate dehydrogenase 1)
- MDH2 (malate dehydrogenase 2)
- CAT (catalase)
- CS (citrate synthase)
- ACAT1 (acetyl-CoA acetyltransferase 1)
- ACAA1 (acetyl-CoA acyltransferase 1)
- CHPT1 (choline phosphotransferase 1)
- KIR2DL3 (killer cell immunoglobulin like receptor, two Ig domains and long cytoplasmic tail 3)
- ACAT2 (acetyl-CoA acetyltransferase 2)
- KIR2DL1 (killer cell immunoglobulin like receptor, two Ig domains and long cytoplasmic tail 1)
- CEPT1 (choline/ethanolamine phosphotransferase 1)
- PEX14 (peroxisomal biogenesis factor 14)
- TYSND1 (trypsin like peroxisomal matrix peptidase 1)
- CALML3 (calmodulin like 3)
- ACAA2 (acetyl-CoA acyltransferase 2)
- SLC25A17 (solute carrier family 25 member 17)
- ECI2 (enoyl-CoA delta isomerase 2)
- EIF3K (eukaryotic translation initiation factor 3 subunit K)
- ACO2 (aconitase 2)
- PCYT1B (phosphate cytidylyltransferase 1B, choline)
- ECHS1 (enoyl-CoA hydratase, short chain 1)
- PSAT1 (phosphoserine aminotransferase 1)
- XDH (xanthine dehydrogenase)
- MAP9 (microtubule associated protein 9)
- DECR1 (2,4-dienoyl-CoA reductase 1)
- HADHA (hydroxyacyl-CoA dehydrogenase trifunctional multienzyme complex subunit alpha)
- ACOX1 (acyl-CoA oxidase 1)
- GGPS1 (geranylgeranyl diphosphate synthase 1)
- MGAM (maltase-glucoamylase)
- MLST8 (MTOR associated protein MLST8)
- SOD2 (superoxide dismutase 2)
- PEX13 (peroxisomal biogenesis factor 13)
- SLC35B2 (solute carrier family 35 member B2)
- LDHAL6B (lactate dehydrogenase A like 6B)
- PCYT1A (phosphate cytidylyltransferase 1A, choline)
- GUSB (glucuronidase beta)
- ECI1 (enoyl-CoA delta isomerase 1)
- HADHB (hydroxyacyl-CoA dehydrogenase trifunctional multienzyme complex subunit beta)
- GCNT2 (glucosaminyl (N-acetyl) transferase 2 (I blood group))
- WIPF2 (WAS/WASL interacting protein family member 2)
- EHHADH (enoyl-CoA hydratase and 3-hydroxyacyl CoA dehydrogenase)
- ACSL1 (acyl-CoA synthetase long chain family member 1)
- LDHAL6A (lactate dehydrogenase A like 6A)
- LDHC (lactate dehydrogenase C)
- CES1 (carboxylesterase 1)
- MPG (N-methylpurine DNA glycosylase)
- SOCS2 (suppressor of cytokine signaling 2)
- DHFR (dihydrofolate reductase)
- DPAGT1 (dolichyl-phosphate N-acetylglucosaminephosphotransferase 1)
- FDPS (farnesyl diphosphate synthase)
- PER1 (period circadian regulator 1)
- MPV17 (mitochondrial inner membrane protein MPV17)
- HADH (hydroxyacyl-CoA dehydrogenase)
- HTRA1 (HtrA serine peptidase 1)
- IDH2 (isocitrate dehydrogenase (NADP(+)) 2)
- PKLR (pyruvate kinase L/R)
- LDHB (lactate dehydrogenase B)
